Organism: Danio rerio
Source: Alliance of Genome Resources disease annotations
Evidence codes: IEA electronic annotation

Associated genes (1):
- prdm16 (PR domain containing 16): implicated via orthology, IEA based on PRDM16 (Hsa)

Disease: dilated cardiomyopathy 1LL
A dilated cardiomyopathy that has material basis in heterozygous mutation in the PRDM16 gene on chromosome 1p36.
Identifier: DOID:0081157
Synonyms: CMD1LL; PRDM16-RELATED CONDITION; PRDM16-RELATED CONGENITAL HEART DISEASE
Parent terms: is a autosomal dominant disease; is a Dilated Cardiomyopathy with Left Ventricular Noncompaction
